positive regulation of macrophage apoptotic process
Homo sapiens, miEAA, miRPathDB GO Biological process mature

microRNAs (2):
hsa-miR-155-5p hsa-let-7c-5p
